Regulator (lncRNA or gene): NLIPMT
Species: Homo sapiens
Database: LncTarD

Negatively regulated targets (1):
- GSK3ª┬: Breast cancer, cell proliferation(+);cell metastasis(+); PMID 30417392
